Sp7 (Sp7 transcription factor 7)
Mus musculus, ChIP-Atlas target genes

Method: ChIP-seq peaks within 1 kb of the transcription start site, averaged over public experiments; at most 1,000 genes are listed

Genes ranked by mean peak score (602):
Oasl1, Sspn, Asmt, Nelfa, Hjurp, A730008H23Rik, Hspa14, Cdnf, Zfp574, Golph3l, Atp5mc1, Dctpp1, Prcc, Pin1, Rpp38, Dhx8, Mvk, Mmab, Eif3f, Ggct, Asphd2, 9430015G10Rik, Sel1l, Pnpla7, Mrpl41,
Zswim4, Cstf2t, Creb3l2, Rps29, Ppwd1, Cenpk, Stat3, Ddx24, Vcp, Eprs1, Cdk5rap2, Miga2, Dars2, Wdpcp, Ube2f, Tmem218, Rbm27, Mdh1, Gadd45a, Copz1, Cenpu, Txn2, Herpud1, Psmd8, Usp2,
Trim45, Mxd4, Mtor, Zbtb5, Tomm40l, Tcea1, Cep152, Apoa2, Ap2s1, Etv5, Ccnt1, Gbf1, Katnb1, Zfp622, Ubl3, Ghitm, Cops4, Ankrd54, Rrp9, Parp3, Elavl2, Arrdc4, Slc25a10, Sfpq, Pcbp2,
Fam219a, Dnai1, Lrch4, Rangap1, Peli1, Rpgrip1l, Fto, Prmt5, Dglucy, Ppp2r1a, Limch1, Entpd7, Canx, Abcf2, Tesk2, Stip1, Srgap2, Fam72a, Sap130, Asb7, Rbm39, Glrx5, Stk11, Nfatc2ip, Fbxw7,
Tnfaip1, Ift20, Zfyve21, Xrcc3, Psmd3, E2f3, Dnajc16, Wbp11, Pnkd, BC049715, Asph, Arhgef1, Aamp, Mterf1a, Hk2, Capn15, Megf8, Kbtbd8, Zcchc17, Tcp1, Snrnp40, Mrtfa, Mrpl18, Gatad2a, Tcerg1,
Pld1, Mpzl1, Tle4, Pla2g6, Mlh1, Epm2aip1, Ephb3, Usp1, Med6, Gins4, Anks3, Dnaaf8, Kctd7, Rfx1, Qtrt2, Pcdh9, Dct, Ccdc191, Tssc4, Ska2, Prr11, Kmt5c, Zfp317, Chchd5, Zfyve1,
Pcx, Fzd1, Stil, Crebl2, Trmt1l, Swt1, Pafah2, Hexim2, Top3b, Srpra, Mtss2, Foxred1, Fam222b, Emsy, Dynll1, Dusp10, Ankrd39, 1700056E22Rik, Timm13, Rundc3a, Gle1, Dgat1, Uspl1, Pms2, Aimp2,
Spsb3, Nubp2, Khsrp, Mtmr2, Mettl23, Map4, Ift140, Flad1, Cramp1, Poln, Parm1, Haus3, Cfap298, Ankzf1, Ttc41, M6pr, Hsp90b1, Spring1, Sesn3, Sdf2l1, Rnft2, Ehbp1, Trim26, Snx11, Nmt1,
Hnrnpc, Fmn1, Daxx, Top2b, Ice1, Fnbp4, Eef1g, Tepsin, Ppp1r12b, Ndufaf8, Map3k3, Kdm4b, Invs, Hip1, Erp44, Mtmr4, Mtf2, Lrrtm2, Armc1, Poc5, Zfp846, Zfp277, Rab30, Otud6b, Orai1,
Nup214, Ndufs8, Gosr2, Edrf1, Dock4, Dcaf7, Ccnf, Brpf1, Abcc10, Tcf4, Nop14, Lmbr1l, Ifrd2, Grk4, Zfp513, Tial1, Mmut, Mmachc, Ing3, Fbxl19, Dhodh, Cenpq, Ccdc163, Kdm4d, Cwc15,
Polr1has, Polr1h, Mtrex, Dhx29, Ankhd1, Zkscan5, Tcte3, Sarnp, Rab5b, Ormdl2, Mrps16, Dynlt2a2, Ermardl1, Dynlt2a3, Cks2, Polr3f, Nme1, Napa, N4bp2l2, Dzank1, Tdrkh, Rpa2, Ptprf, Rab40b, Pwwp2a,
Psmd5, Ndufb5, Mrpl47, Arhgap19, Aplf, Alcam, Abhd2, Rmnd5a, Per2, Paip2b, Elac2, Ecsit, Rsbn1, Mpc2, Lrif1, Hmgcr, Dcaf6, Tut1, Ttll13, Tcf3, Snx17, Rsrc2, Rnf181, Ptbp1, Mrpl39,
Kntc1, Khdc4, Ints4, Eif2b4, Dguok, Cdk11b, Nceh1, Itgb1, Wbp1, Txndc11, Tasor2, Sf3a3, Mrpl21, Ighmbp2, Gorasp2, Akap8l, Lrrc28, Hspa2, Ttbk2, Lcmt1, Gatb, Eri3, Cltc, Cdk20, Qtgal,
Zmym6, Vipas39, Tma16, Rlf, Ilf2, Cdk5, Aktip, Ahsa1, Traf7, Tmem222, Nedd8, Men1, H2bc24, H2bc23, H2ac24, H2ac23, Gmpr2, Ercc6l2, Cmtm5, Zfp386, Mdc1, Iftap, Akr1b1, 1110004F10Rik, Zfp446,
Stard7, Slc25a29, Prpf19, Usp8, Pcca, Hbp1, Esyt2, Zcchc4, Uvrag, Slc9a1, Ppox, G3bp1, Coa4, Chchd3, Bsdc1, Abat, Rheb, Phlpp1, Eif2b2, Btbd17, Ibsp, Hectd1, Ahctf1, Sec23a, Gpr108,
Ensa, Asf1b, Umad1, Slc35b4, Rpa3, Scly, Ppp2r5e, Ndufv1, Get1, Pdhb, Adissp, Zfp143, Uchl5, Tesk1, Ro60, Nabp1, Manf, Incenp, Creld2, Alg12, Rab1a, Pa2g4, Mis18bp1, Efna1, Ckap2l,
Wdr19, Pdia4, Cnot1, Togaram1, Tmem129, Tacc3, Slc35b1, Nde1, Klhl28, Fam185a, Chgb, Ccdc146, Ankrd11, Acin1, 1700123O20Rik, Zfp607b, Tbccd1, Map3k10, Lrrc51, Dnajb11, Atxn3, Ube2n, Sorbs3, Prkdc, Mx2,
Mcm4, Eml6, Atxn7l3b, Txnl4b, Ift27, Fam149b, Ecd, Dhx38, Arf2, Myt1, Mthfd1, Gins2, Eif4g2, Swsap1, Rnmt, Mims1, Alg14, Tmtc3, Stt3a, Nol8, Itgav, Gspt1, Cep290, Cenpp, Sp4,
Mbnl2, Mapk14, Il18, Eif2ak3, Clasp2, Bco2, Ywhaq, Tmx2, Nf2, Med19, Ep400, Ybx1, Xpo1, Rbfox2, Calm3, Txndc16, Tox4, Stx18, Slc25a42, Rab2b, Hnrnpr, Gpr137c, Tpp2, Nudcd1, Etf1,
Eny2, 1810055G02Rik, 1700030J22Rik, Kdm4a, Ing1, Gtpbp1, Eloc, Pik3ip1, Dnm2, Rnf170, Osbp, Hook3, Tmeff2, Smpd3, Sacm1l, Ppp2r5d, Myl4, Max, Cdc27, Ngdn, Mad2l1, Lin52, Aldh6a1, Fam171a2, Zcwpw2,
Kcnj2, Dis3l, Dcbld2, Azi2, Atp5f1b, Paf1, Med29, Lrig2, Inpp5k, Ubr7, Thrap3, Mis12, Gon7, Gm20604, Derl2, Pop5, Pik3c2a, Klf9, Ttc32, Sp2, Sod1, Nip7, Lman2, Gm6712, Dimt1,
Cog8, Ccdc61, Rps21, Nacc2, Hsd17b12, Ufsp2, Rassf5, AW549877, Cfap96, Smim5, Mrpl45, Gtpbp4, Ddx17, Ccno, Aph1b, Sirt2, Rpl18a, Nfkbib, Myh10, Mfsd8, Dusp6, Sptlc2, Sp1, Mmadhc, Map3k14,
Ibtk, Ube2i, H4c3, Desi2, Ap2a1, Mbd4, Ift122, Tmc6, Nucb2, Lrrc45, Cic, Cenpx, Smndc1, Ncln, Msantd4, Ehd3, Clec11a, Rpl27, Ints9, Hmbox1, Stap2, Myh14, Mpnd, Garem1, Derl1,
Cycs, Ccdc30, Arid4a, Ptov1, Lig4, Kyat3, Atad2, Rpl3, Ppp6r3, Klhl18, Kif9, Sfxn5, Polg, Edem1, Ndufs7, Hmgcs1, Satb2, Mmp13, Sost, Il6, Dlx5, Bglap, Spp1, Lef1, Bglap2,
Zbtb16, Vegfa
